meiotic DNA double-strand break formation
Aspergillus nidulans FGSC A4, Gene Ontology annotations

The cell cycle process in which double-strand breaks are generated at defined hotspots throughout the genome during meiosis I. This results in the initiation of meiotic recombination.

Identifier: GO:0042138
Parent terms: is a DNA metabolic process; is a meiosis I cell cycle process
Child terms with annotated genes: meiotic DNA double-strand break formation involved in reciprocal meiotic recombination (1)
Aspect: biological process
Evidence codes: IBA biological aspect of ancestor; IEA electronic annotation

Genes annotated directly (3):
- ANIA_00556 (MRX complex nuclease subunit): involved in, IBA; IEA
- ANIA_03619 (MRX complex DNA-binding subunit): involved in, IEA
- ANIA_08259 (putative meiosis-specific topoisomerase Spo11): involved in, IBA
